# nuclear type mitochondrial complex I deficiency 12

Organism: Rattus norvegicus
Source: Alliance of Genome Resources disease annotations
Evidence codes: IEA electronic annotation

A nuclear type mitochondrial complex I deficiency that has material basis in hemizygous mutation in the NDUFA1 gene on chromosome Xq24.

Associated genes (1):
- Ndufa1 (NADH:ubiquinone oxidoreductase subunit A1): implicated via orthology, IEA based on NDUFA1 (Hsa)

Identifier: DOID:0112099
Synonyms: MC1DN12
Parent terms: is a X-linked recessive disease; is a nuclear type mitochondrial complex I deficiency
